Organism: Mus musculus
Source: miEAA, miRWalk GO mature

microRNAs (3):
- mmu-miR-136-5p
- mmu-miR-96-5p
- mmu-miR-30a-5p

microRNA set: GO0001520 outer dense fiber
